Disease: angiomyolipoma
Species: Xenopus laevis
Database: Alliance of Genome Resources disease annotations
Description: A cell type benign neoplasm that is primarily located in the kidneys but may be found in the lungs, liver or other organs and is derived from perivascular epithelioid cells.
Identifier: DOID:3314
Synonyms: angiomyolipomas
Parent terms: is a cell type benign neoplasm; is a perivascular epithelioid cell tumor; is a Adipose Tissue Neoplasms
Child terms with annotated genes: hepatic angiomyolipoma (2); kidney angiomyolipoma (1)
Evidence codes: IEA electronic annotation

Associated genes (8):
- tsc2.S (TSC complex subunit 2 S homeolog): marker via orthology, IEA based on TSC2 (Hsa)
- stat3.L (signal transducer and activator of transcription 3 gene 1 L homeolog): marker via orthology, IEA based on STAT3 (Hsa)
- stat1.S (signal transducer and activator of transcription 1 S homeolog): marker via orthology, IEA based on STAT1 (Hsa)
- pten.S (phosphatase and tensin homolog S homeolog): marker via orthology, IEA based on PTEN (Hsa)
- stat1.L (signal transducer and activator of transcription 1 L homeolog): marker via orthology, IEA based on STAT1 (Hsa)
- pten.L (phosphatase and tensin homolog L homeolog): marker via orthology, IEA based on PTEN (Hsa)
- tsc2.L (TSC complex subunit 2 L homeolog): marker via orthology, IEA based on TSC2 (Hsa)
- ogg1.L (8-oxoguanine DNA glycosylase L homeolog): implicated via orthology, IEA based on OGG1 (Hsa)

Further genes annotated to more specific terms (1):
mtor.L
